# PMC6659691 F3

Organism: Homo sapiens
Source: Enrichr library PFOCR Pathways 2023
Set type: genes read from a pathway figure of a published paper
Resource: https://pfocr.wikipathways.org/

Genes (35):
- CCL12
- CCL2 (C-C motif chemokine ligand 2)
- CCL4 (C-C motif chemokine ligand 4)
- CCND1 (cyclin D1)
- CCND2 (cyclin D2)
- CD36 (CD36 molecule (CD36 blood group))
- CD40 (CD40 molecule)
- CD80 (CD80 molecule)
- CHUK (component of inhibitor of nuclear factor kappa B kinase complex)
- CXCL1 (C-X-C motif chemokine ligand 1)
- CXCL2 (C-X-C motif chemokine ligand 2)
- CXCL9 (C-X-C motif chemokine ligand 9)
- CXCR2 (C-X-C motif chemokine receptor 2)
- CXCR4 (C-X-C motif chemokine receptor 4)
- FAS (Fas cell surface death receptor)
- FYN (FYN proto-oncogene, Src family tyrosine kinase)
- GAB2 (GRB2 associated binding protein 2)
- IFNG (interferon gamma)
- IFNGR1 (interferon gamma receptor 1)
- IFNGR2 (interferon gamma receptor 2)
- IKBKB (inhibitor of nuclear factor kappa B kinase subunit beta)
- IL12A (interleukin 12A)
- IL15 (interleukin 15)
- IL17A (interleukin 17A)
- IL17F (interleukin 17F)
- IRS1 (insulin receptor substrate 1)
- IRS2 (insulin receptor substrate 2)
- JAK2 (Janus kinase 2)
- KIN (Kin17 DNA and RNA binding protein)
- MCL1 (MCL1 apoptosis regulator, BCL2 family member)
- MYC (MYC proto-oncogene, bHLH transcription factor)
- NFKB1 (nuclear factor kappa B subunit 1)
- RS1 (retinoschisin 1)
- STAT1 (signal transducer and activator of transcription 1)
- VEGFA (vascular endothelial growth factor A)

Study: PMC6659691
